microRNA set: peroxisomal membrane
Species: Homo sapiens
Database: miEAA, miRPathDB GO Cellular component mature

microRNAs (1):
- hsa-miR-4261
